Organism: Homo sapiens
Source: miEAA, GO Annotations indirect mature

microRNAs (9):
- hsa-miR-92a-3p
- hsa-miR-155-5p
- hsa-miR-186-5p
- hsa-miR-215-5p
- hsa-miR-19b-1-5p
- hsa-miR-192-5p
- hsa-miR-1-3p
- hsa-miR-125b-5p
- hsa-miR-378b

microRNA set: branching involved in prostate gland morphogenesis (GO:0060442)
